# Noonan syndrome 2

Organism: Homo sapiens
Source: Alliance of Genome Resources disease annotations
Evidence codes: IAGP association of genotype and phenotype

A Noonan syndrome characterized by hypertrophic obstructive cardiomyopathy and that has material basis in homozygous or compound heterozygous mutation in the LZTR1 gene on chromosome 22q11.

Associated genes (1):
- LZTR1 (leucine zipper like post translational regulator 1): implicated, IAGP

Identifier: DOID:0060580
Synonyms: NS2
Parent terms: is a autosomal recessive disease; is a Noonan syndrome
